GO term: chromosome condensation
Species: Gallus gallus
Database: Gene Ontology annotations
Description: The progressive compaction of dispersed interphase chromatin into threadlike chromosomes prior to mitotic or meiotic nuclear division, or during apoptosis, in eukaryotic cells.
Identifier: GO:0030261
Synonyms: eukaryotic chromosome condensation; nuclear chromosome condensation
Parent terms: is a chromosome organization
Child terms with annotated genes: mitotic chromosome condensation (13); meiotic chromosome condensation (3); apoptotic chromosome condensation (4)
Aspect: biological process
Evidence codes: IBA biological aspect of ancestor; IDA direct assay; IEA electronic annotation

Genes annotated directly (5):
- NCAPH2 (non-SMC condensin II complex subunit H2): involved in, IEA
- NCAPD2 (non-SMC condensin I complex subunit D2): involved in, IEA
- H1-0 (H1.0 H5 linker histone): involved in, IEA; IBA
- SERPINB10B (serpin peptidase inhibitor, clade B (ovalbumin), member 10 B): involved in, IDA (occurs in nucleate erythrocyte) PMID:1729133; IDA (part of erythrocyte enucleation) PMID:8500553
- CBX5 (chromobox 5): involved in, IEA

Genes annotated directly: involved in, IBA (8):
- A0A8V0YP06
- H1-01 (H1.01 linker histone, cluster member)
- H1-010 (H1.010 linker histone, cluster member)
- H1-03 (H1.03 linker histone, cluster member)
- H1-1L (H1.1L linker histone, cluster member)
- H1-1R (H1.1R linker histone, cluster member)
- KMT5A (lysine methyltransferase 5A)
- P09987

Further genes annotated to more specific terms (16):
- A0A8V0ZUU8
- AKAP8 (A-kinase anchor protein 8-like)
- AKAP8L (A-kinase anchoring protein 8 like)
- CASP6 (caspase 6)
- DFFB (DNA fragmentation factor subunit beta)
- ERN2 (endoplasmic reticulum to nucleus signaling 2)
- LOC101747338 (PHD finger protein 13-like)
- NCAPD3 (non-SMC condensin II complex subunit D3)
- NCAPG (non-SMC condensin I complex subunit G)
- NCAPG2 (non-SMC condensin II complex subunit G2)
- NCAPH (non-SMC condensin I complex subunit H)
- NUSAP1 (nucleolar and spindle associated protein 1)
- PHF13 (PHD finger protein 13)
- SMC2 (structural maintenance of chromosomes 2)
- SMC4 (structural maintenance of chromosomes 4)
- TOP2A (topoisomerase (DNA) II alpha)
